Organism: Homo sapiens
Source: Rat Genome Database disease ontology annotations
Evidence codes: IAGP association of genotype and phenotype

Genes annotated directly (1):
- GATA4 (GATA binding protein 4): IAGP from ClinVar; IAGP from OMIM; IAGP from ClinVar PMID:17576681; 7 more

Genes annotated directly: IAGP from ClinVar (4):
BMP2, BMP7, CRELD1, IRX4

Disease: Ventricular Septal Defect 1
Identifier: DOID:9003959
Synonyms: VSD1
Parent terms: is a ventricular septal defect
